Gene list: basal nucleus of meynert, left
Species: Homo sapiens
Database: Harmonizome dataset Allen Brain Atlas Adult Human Brain Tissue Gene Expression Profiles
Set type: tissue
Association: gene-tissue associations by differential expression of gene across tissues
Measurement: gene expression by microarray

High expression (1369):
TMED6, CRABP2, TAL2, BORCS6, LNP1, VMA21, SLC12A1, SLC25A1, PANX3, GGH, FRZB, RINL, FAM78B, INPP4B, CLEC18B, ASIC4, UBE2A, PRKAR2B, DDX11L5, IL15, OXTR, PTDSS1, RCN2, WASH3P, OR7E91P,
BCAT1, NGFR, ACLY, ZRANB3, PRIMA1, SCAPER, C12orf75, OR7G1, SNTG2, MINDY3, LHX8, CHAT, FDPS, HERC2, OR7E156P, BAG2, S100Z, WASH2P, HCFC1R1, SCML1, CRACR2A, PLA2G3, PDHB, TRPC3, HTR1E,
NIPSNAP1, SH3BGRL3, RASL10B, AMACR, CTXN3, CDC50A, EPHA5-AS1, OR7E36P, STAC, CAPN12, SLC2A13, VDR, GRN, XYLT2, SLC7A7, LYPD1, SEMA3E, ALKBH5, DGKK, CCDC137, TMUB1, STING1, CHEK2, HMGB3, USP32,
ATP8A2, HDAC5, KCTD6, SPHKAP, SLC17A5, BFSP1, ASIC2, ASPG, CLIP3, IHH, STAR, CRAT, LOC200726, ASS1, UBE2F, SAMD11, TKTL1, PEMT, RAB3B, LUZP2, CDC25A, F10, CALB1, LONRF1, PYCR1,
ARX, TXLNB, SH3BGRL2, ALG9, CLGN, FIGN, MUC3B, EEIG2, WARS1, UQCC1, SVIL, APTX, CADM2, PDE1C, GARS1, SLC35B4, PLEKHM3, DGCR6, ZAR1, TNFSF13B, DYNC1H1, TTN, GSS, CLTCL1, SLC7A14,
MCUB, RPS6KA6, MAST2, DAPL1, TIMM13, MYO5B, CYB5R1, NCOA2, NRG1, CHRM2, ARL8A, NUDT17, DLX6-AS1, ECEL1, SPHK2, MVD, TINCR, RNFT2, RAB3C, PFKFB4, BLTP1, TMEM132E, ELAC2, PALM2AKAP2, PTN,
KLHL7, CERT1, GYG1, NRAS, PDCL, ATP8B4, C8G, NEIL2, CREG1, KIAA1191, CROT, HSPA5, KATNAL1, CLVS1, FGF13, AZIN1, CD36, DGCR6L, SHISA3, MRPS22, ATP13A2, DUSP22, VKORC1L1, EPS8L1, SPCS3,
ATXN3, KCTD21, CES5A, RRAGC, CDHR1, IGFBP1, ARMC9, TMEM200A, NCAM2, TTPAL, TCTA, CD274, ABCF3, NT5C2, C6orf62, RBM18, ACTC1, LYPD6B, EXT2, RAMAC, TRAM2-AS1, HMGB3P1, SELENOT, HPD, IL21R,
RIPOR2, CACNA2D2, MYRIP, VGLL3, NLRP1, ATP6V1B2, ST8SIA4, HEXA, HSP90AA1, IGF2R, SFXN1, SLC17A8, RTL9, RAD17, INPP5K, HSPA13, LPGAT1, DNTTIP2, SH3KBP1, CALHM1, MAP1LC3A, ARHGAP22, KLHL12, OGDHL, HSD17B7,
DPYD, TM2D2, PSMD8, SAYSD1, SRPK2, LRP1B, PTGES, CLCN6, COL25A1, TUBB, STARD4, SIX3, LDHD, HMGB3P22, OLA1, TMTC2, NECAB2, IGF2BP2, UST, FDFT1, MYO5BP2, ARHGDIA, LOXL1, NFE2L1, RPN1,
CDC16, HMGB3P6, MTFR1L, WDR77, MPV17L2, SLITRK6, RUSC1-AS1, PPIL1, TP53BP1, TMEM64, TSPAN12, FLVCR1-DT, POU2AF1, SNX10, HES4, FAM3A, TXNRD1, PRPS1L1, GNPTG, OR7E24, DUSP13B, LOC729722, NKX2-8, GABRE, EBF4,
EDIL3, ATPSCKMT, PSEN2, FARSB, VAPB, NUDT16, HMGCR, TVP23A, DDIT3, SSR1, TPRG1L, ATAT1, PRKG1, STX7, LRRN3, RRAS2, ACTG1, RARRES1, YKT6, RESP18, SHISA4, QPCTL, AP3D1, DYNC1LI1, MCFD2,
HPGD, FABP3, GPR45, ME2, DEF8, DPYSL5, MEST, GPX3, AGTPBP1, POLR2C, NPAS1, DOK4, ARSK, RPGRIP1, BCKDHB, MPO, GRK5, CBL, SEC62, VAC14, ENY2, PXDNL, AP3S2, ASB1, PIK3IP1,
QPRT, C2CD4C, SDF2L1, LYPD6, AMIGO2, TCF25, FAM90A1, DRG2, AK9, INSIG1, ACTR3, SLC25A16, STT3B, SLC16A8, PANX1, LARP1, MAFG, GXYLT1, ACTR1A, ELOA, TMEM114, GJD2, CDKN1A, SMG5, TANGO2,
PTGS1, CHEK1, ARHGAP6, RBPMS2, ANKRD27, VCP, USP39, ACHE, C8orf33, ELAVL2, THEM4, OSBP, RNF149, CFAP144P1, FAM91A1, EIF4G2, SLC10A4, MKS1, ECT2, HMGCS1, RBMS1, PRPS1, SLC2A6, ZNHIT1, PLD6,
TTC5, ARPC1A, VEZT, OC90, DNPEP, DHRS4-AS1, BEND4, NAP1L5, TMEM143, B4GALT7, SLC71A1, ZFP28, GCAT, WBP4, LHFPL2, RHOF, ACTRT3, SRBD1, NXN, GOLGA2, SIN3B, RXRG, SMG6, BBS4, SMIM29,
SMG9, C1QL1, CADPS, PROC, USP9X, ERCC6, OR1D5, HTRA3, RCBTB1, ATP6V1G1, MVK, ACER3, LRRC55, TMEM101, B3GALT4, SFMBT2, DOLPP1, TM7SF2, EIF4A1P6, SAMD3, KPNB1, CHIC1, VWA5A, WWP1, COMTD1,
ECE1, GPN1, AP5Z1, EPS15, DFFA, SHISA5, HSP90AB1, GATD3, PPP1R15A, ZSCAN20, PSMD3, MPDU1, MPI, ARMH3, NLE1, SLC35F6, EIF2AK4, TCTN3, MND1, COCH, CREB3, AAGAB, RASD1, USP5, YWHAQ,
SIL1, CTPS1, PSMB7, DNAJC8, TPGS2, FAM219B, BPHL, MYH15, NCBP2, NDN, KLHDC10, VAT1, PRPF4, SREBF1, TMEM126B, TMTC3, EXOC3-AS1, TESK1, TMEM97, TXLNA, PTPRN, DLX5, MRPS25, INSYN2A, PHLDA2,
CHMP1B, SLC50A1, SIK2, BNIP1, SV2C, MCAM, FNDC10, SHC4, LEKR1, RIMBP2, FUT8, HRAS, NRSN1, SUSD2, SNTG1, SLC67A1, TAOK1, TUBB1, CPEB2, FAHD1, DMAC2L, UCHL1, AKIRIN2, JPT1, ASB6,
DHCR7, TEX44, LOC100294033, PRDM4, DES, TUBB3, TRMU, ACOT13, LINC01590, GFER, TSPAN33, TTPA, CLCN3, NAA80, STMN2, TSN, GLRX3, MAGEL2, OPTN, RUNDC3B, CDS2, CREM, MAPK8IP1, RHOQP3, TAB3,
PTTG1, MFSD1, FBXO15, NIPA2, FLOT2, CRYZ, TAC3, FBXO21, NOL3, RETREG2, GAB3, APOL6, KCNE2, SGIP1, RDH11, MAGED1, DNAJC13, MTHFD2, TMEM171, TUSC2, RAB11A, POC5, ASAP2, UFM1, ACTR8,
GSK3B, PTTG2, BORCS5, CD151, STRA13, HSP90B1, CORO1C, BAALC-AS2, JKAMP, NUTF2, CMAS, PIRT, FIG4, ALDH2, AVEN, SLC25A39, SEC23A, QTRT2, SACM1L, MID1IP1, HTATIP2, EIF4A1, LOC441052, DNAAF1, ZAR1L,
CHP2, WBP1L, SFRP1, ALDH4A1, STAT5B, KRABD2, EXOC2, MAN1B1, RAB23, MMP15, PEA15, COMMD8, RAB3IL1, EYA2, NUDT19, FADS1, EPHX2, SCPEP1, CENPL, EIF3CL, PDGFB, MRPL49, CPNE5, PGPEP1, NUDT18,
NCOA7, TOMM40, ZDHHC15, GLG1, SLC35F5, ASF1A, YIPF1, SH3D19, MPPE1, ACSS2, NALCN, PTPRA, NAP1L4, TEN1, IDH1, TMEM208, STAM2, SMARCAL1, SMG8, ACSL4, LSS, SOCS4, FAM174A, OXSR1, MDGA2,
ZIC3, TARS2, RHEB, SARDH, NAGK, DUSP26, STMN3, ZNF623, SRA1, RRP15, MPHOSPH10, REEP1, STRADB, TOR1B, MSH2, UBE4B, NUB1, LACTB, DNAAF9, MYBPC2, FCHSD2, CNTNAP3P2, CCDC112, UAP1L1, BLOC1S2,
CYSRT1, GALNTL6, DNAJA4, AGPS, RP9P, SMIM10L2A, MAP1LC3B, ISL1, IRAK1, REPS2, TLCD2, ISOC1, CREB3L3, ZPR1, SLC1A4, FCGBP, DENR, FAM174B, GFPT1, SLC25A51, WFDC1, NHS, PDZD11, SYT15, TTC39A,
C17orf67, OSBPL8, AIRE, PTTG3P, JAK1, TERF2IP, KMT5A, CCNY, SETD4, CNTNAP3, SGSH, ATP2C1, TSG101, MANF, CCL25, SCRN3, MIMS1, EGF, C1orf50, PODN, ZBED10P, ZNF18, LSM4, BCL2L13, ALDH3A2,
MCAT, SENP5, P4HA2, RAD18, C1S, CD276, VPS35, INTS2, MFN2, PRXL2B, MTMR6, KLHDC8A, SOD1, LDLR, ANKRD30BP2, HMBOX1, NCSTN, COX6A2, CCT5, TMEM42, HMGA1, TLN2, HSD17B12, ATG4B, CDT1,
PLXNA3, PODXL2, RTL8A, CITED1, SNX13, LINC00886, KIF2A, PDIA4, AP1M1, RPAP3, GRIP1, FZD5, SHISA9, OAT, VPS33A, CENPE, CCDC6, ODC1, RABAC1, SDSL, POGLUT1, NGB, HUWE1, FGF14-AS2, LPCAT1,
NIPSNAP3A, GBA1, HTR4, ADPGK, SNAP29, PSMD4, PLCB4, SLC30A6, PSMD1, SRPRB, UNC5B-AS1, POLR2L, RSPO4, ST8SIA1, KIF7, PACRG, PTPRS, PLIN1, MAPK1IP1L, PPFIA2, SERAC1, RALYL, MRGBP, HLCS, EEA1,
DOLK, DNAJC18, CLTB, PPM1E, SUMF1, TTC9, RAPGEF1, CHPF2, TMEM115, PPP2R2B, SLCO3A1, SWT1, PSMD9, SUOX, DBT, TTL, RDH12, UBE2N, DSTN, UNC119, ASAP1, WDR48, YDJC, CD63, PTDSS2,
E2F6, LGI1, CDC27, GAN, ATP6V0B, DNAJB11, UCK2, CAMKMT, TBC1D14, CD55, MLEC, AKR1C4, ZBTB11-AS1, ALKBH6, FKBP2, EAF1, MAP2K4, SLC27A4, RHOQ, ZMAT4, RRM2B, PIP5K1B, TNNC1, LMAN1, TCAF1,
DDX25, FHOD3, CIAPIN1, CABYR, C6orf89, CHEK2P2, SMAP1, ZZEF1, MAPRE1, LOC100130331, RTL8C, BCAR3, RCCD1, RBP4, HYOU1, LHX6, TCEA3, SLX9, CCDC196, LAYN, SSR4P1, ACTL8, PCNX1, HOMER2, CHAC1,
MTCH2, OAZ3, UBE2Z, ANKRD52, NUFIP2, TRIM21, PWWP2B, RNF25, SUV39H1, RUNX2, DHX58, DEPTOR, PIM2, PBLD, NUDT21, FYTTD1, CPEB1, RIT1, HMGCLL1, GEM, JMJD4, BLOC1S6, S100A10, CLCN7, ACAT2,
C1QBP, AKAP6, CYB561, STN1, PSME4, LINC00574, MSMO1, DPH3, GPHN, DRD3, TECTA, ARHGAP18, CIB2, GTF2H3, SPRYD4, WDFY1, TMEM50B, RBM19, MARCHF4, AHNAK2, SNHG11, TPST1, DCLK3, AMOTL1, PDIA6,
ATP5F1E, LOC100131532, LOC100129361, ANKRD34C, FAF2, CLCC1, PLEKHB2, BAG1, FABP1, AP3M1, TBC1D13, ACE, ARMCX1, DCAF4, SMAD2, NDEL1, ARMC6, HESX1, PSMA4, RFK, RNASEK, TIPARP, SRP14, TMEM35A, TPM3,
GTF2B, FBXO2, MMAB, SULT2B1, HDLBP, GAD1, APH1B, MFSD11, ZNF517, MAPDA, SLC6A15, RBAKDN, SEZ6L, GRIK4, THRSP, SENP8, TMEM167B, HLA-DOB, RUVBL1, SLC7A4, FRMPD1, NRN1L, CACYBP, SLC25A35, AGPAT1,
TMEM255A, KCNG3, OR2M4, PTPRF, HS1BP3, PARG, MET, DLX6, SLC31A1, TKT, LOC642852, MEAK7, MXRA7, PRSS23, IZUMO2, HYCC1, SLC16A6P1, MRPL12, LRRC8A, RIMBP3, PSMD5, ADAM21, PLCH1, CCNC, CYREN,
RNF14, MC5R, RGS9, TXNRD3, TMX4, QSOX1, CNNM2, ASL, EHBP1, PSMC3IP, MAEA, LOC100133211, PHB1, C15orf40, MAP7D1, STX12, CTH, ANKIB1, COL6A5, GLO1, CDV3, G3BP1, HK1, PARVB, UBE2J2,
SURF4, OCRL, PPAT, CFAP119, SGPL1, CNOT11, MAP2K2, SYNCRIP, GNRH1, C12orf60, TOM1L1, HSD17B7P2, PPP2R3B, AKR1C1, CACUL1, KPNA2, OSBPL11, SMIM10L2B, MAFF, TBC1D22A, TXN, TLL2, BPNT2, TRPV2, FAM50A,
APOOL, DNER, ADISSP, TMEM200C, POTEI, CDH1, ABCB6, ZCCHC17, SNCG, HUS1, TIMM10B, KBTBD6, ASPH, DMRTA2, RRP7A, FITM2, RNF7, CAMK1G, CHPF, CRADD, SAMD9, PSME3, DLEU7, GPR143, MPZL1,
B4GALT6, MYADML2, ANKRD50, EIF3C, LARP4, SLC16A6, CALB2, TMEM9, KLHL27, MPP2, SHBG, CASD1, FBXO28, NUDT22, SLC25A13, CELF2, PRELID3B, SPTLC1, AFDN, TSPYL5, SLC30A5, MTMR9, CRACD, MRPL13, TMTC1,
TMEM181, RADX, SLC2A8, XRCC4, SEMA3C, ABRAXAS2, CCDC127, GFM1, PDGFA, STMP1, AVL9, RASSF5, ZC2HC1C, MARK1, EPHA5, TMEM230, MTCL3, SULF1, AGGF1, PCED1B, AKR1B1, IGSF5, POLD4, GET1, LIG3,
SCAMP1-AS1, LSG1, CD93, PSMB10, RAB4B, HSPB1, CHP1, TALDO1, CP, HSPD1, CRYBA2, ADIPOR1, RELCH, MEGF9, TMEM120A, TRAPPC4, ENTPD4, CFTR, GOLM2, ULK4P3, BCAS4, DPYSL3, SNX4, OSTC, STUB1,
C2orf66, SNHG20, BCAP31, CYB5R3, LNPK, MTMR4, IL18R1, PDIA3, QPCT, RETSAT, SYNRG, HSDL1, NELFB, GYG2, TMEM45A, MID2, SYNJ2BP, TNFAIP2, MSANTD4, SYT11, ZFYVE27, TMEM150A, C10orf88, NME2, HSPA9,
SYNGR3, CDC42, FAM177A1, SLC25A38, MNMIP1, SNX16, HEMK2, RAD1, OR8G2P, INAFM1, DLAT, TMED3, FAM90A12, DKK1, ENOX2, FGF7P6, FHL1, TMEM164, TPP1, PHF1, PBDC1, TUBA1B, DKC1, RTCB, PDHX,
GEMIN5, TACR2, UTP11, CAPS2, KIF21A, FER1L4, MAP7D2, ZNF593, NKAIN3, MYH7, NAGA, LPIN1, LOC390705, VPS11, PSMD13, BET1L, ANXA2P1, TBC1D24, DZIP3, DPP3, ITIH6, ANXA2, RAI14, FGF7, GTF2E1,
ADAMTS9, PRDX2, FUT8-AS1, INPP5F, HSPB8, GNAI1, SLK, XPOT, COG5, SCOC, SPG21, MFSD8, ACO1, ATF6, FRS3, SPMIP5, B3GNT2, ASB8, DNAJB9, PCYT2, GALT, DPM2, PKM, SHISAL1, MED15,
ZCCHC12, LAMTOR1, NEB, TMEM60, VDAC1P1, PCP4, DHRS4, FAM167A, BMP2K, SAP30BP, ST13P18, HINT3, RBM11, RAB8B, RNF128, MTFP1, P4HB, BACH1, ATAD1, CRACR2B, RELL2, PREB, GPR39, PSMD11, GNL2,
ZFYVE1, DYNLT3, PPP1R27, POMT2, GHITM, PADI6, MYDGF, TNIP2, HMGN4, IMPDH1, SGSM1, BLCAP, ANK2, CEP41, ALK, PRICKLE4, DPP7, SYK, SERPINB1, ABCB1, PRMT2, PHYHIPL, NAT10, MAN1B1-DT, ZNRD2,
NCLN, AIFM2, KIF6, DCAF13, TRMT112, KCTD20, ACAA1, RAB1A, SDC3, RANBP6, POLI, KLHL9, PPIP5K2, ANKRD30BL, TIMM8B, ARRB1, ACOX1, KIAA0319, THAP4, CDO1, H2AC6, FLII, FYN, IFIT5, USP20,
ATPAF1, GRPEL2, MRPL44, PLAA, WDR5B, TRPC4AP, CYP51A1, NORAD, PIM3, ORC3, SLC39A6, BBS7, CTSL, EID1, COPS3, SLC25A32, CPLX2, PINLYP, DPF2, EGFEM1P, ABTB3, UTP20, PHEX, IQCH, LINC00472,
RABL3, SLC35G2, TLR4, N4BP3, AGPAT2, ATL1, KATNAL2, CREB3L2, TUBB7P, TMEM65, PDLIM4, LDAH, DCLK2, WASHC2C, WDR1, APOC1, PLA2G15, CENPK, TRIM2, TCP11L1, PEX10, SMARCA4, CATSPER3, KCNH6, HABP4,
C1orf122, TACO1, PSMC5, EPS8, ZFP90, C5orf22, TRUB2, PKP3, TDRD7, L3MBTL2, FAR2, HES5, VSTM2A, TOR1AIP2, NELFE, LMNA, CARF, SAMD5, TGFB2

Low expression (248):
H4C14 CCDC47 RPS6KA3 H4C6 H4C9 H4C12 CCL4 CLEC3B H3C1 MAP2K6 EFCC1 HBB H4C11 CFAP299 NPR1 ZBTB8OSP1 TXNDC12 PRR11 NRN1 DUSP4 SAT2 ZNF525 UPK3A MED21 COL5A1
EIF3E ZNF519 H4C2 HNRNPH1 MSRA DGKG ICAM2 HBD H4C1 OSBPL6 SCARA5 FAM167B CEACAM19 NOXO1 POLR2F HAPLN3 CARD17P PLEKHA6 KRTAP5-3 HLF ZNF680 ZNF782 PIGF PAK4 CNOT9
ZNF275 ZNF362 CACNA1F CA4 MTERF1 NDUFS4 MED28 LOC100129321 NEU3 DEGS2 GCNT1 POLR3B SLC26A1 PCDHB18P PROCR GNG11 TPM2 COLEC11 ZNRF4 KRTAP5-6 PNRC1 HBA1 GPR20 HAAO ZNF347
PTK7 PHETA1 VCF1 AMH RCOR3 NACA SLC39A8 RPS27A WDR90 CRIPTO C1QTNF2 TRIM46 PURB NDUFB4 COL4A4 APRG1 SYCN DOK6 HBM POU2F2 FIBCD1 REEP6 NDUFA12 MNS1 KLF11
SLAMF8 FBXO17 DUSP23 KRTAP6-3 ERH ANP32A ESD MYO5C TFAP2E ING1 HBA2 CABIN1 TM4SF1 LOC100128416 FGD1 GDPD3 TMEM163 GGT6 MBNL2 ZNF136 SBNO2 CDHR2 H4C4 RPL22 ZFAS1
WFDC12 TFRC MRPL43 RBMX GPBP1 S1PR4 IGSF9B ABCA9 PLAC9 TPM4 BACH2 PEX6 FAM135B SMN2 KREMEN2 LYN MAT1A APBA3 LOC100132261 GPR161 SNED1 FAM133B SMG1 LOC100130856 PTPN4
LAG3 RNF43 DCP1A YPEL3 TCP10L LPAR2 GUCY1A2 POLD3 NACA2 RTN4RL2 PTPRE NALF2 KRTAP6-2 ACVR1 SPRY4 ADCY4 SFTA1P ITPRIPL1 DBH KRTAP21-1 IMPG1 NME4 TRIT1 PSMB9 FBRS
CGRRF1 SMG1P7 L1TD1 ELF2 PLAGL1 DSP RPL39 INKA2 PCIF1 CD244 KRTAP4-2 RPL37 H4C8 DGKH TM4SF18 BANK1 TFPI SPEM2 TMEM109 GBP5 NHLRC4 SOBP SLC6A17 NPBWR2 SPRED3
KRT33B CIRSR NRXN1 RPL35A MAPK3 ENSAP3 H3C12 NPIPB15 HNRNPA3 H2AC4 AKT3 IL7R TRIM25 AXIN2 LCE2C RSL24D1 RPL36 AKAP11 DCPS RPL7 C10orf95 LSM8 PCID2 FGF8 KIF26B
H3C6 PLCXD1 RPL23AP32 DROSHA PKIG ORC2 SUMO2 VPS13B KCNK4 CTHRC1 BTNL2 LARP1BP1 PAPOLG AANAT RPL22L1 RPL29P2 IFT25 MAFA ZNF454 LALBA LOC100288911 VIL1 TPTE2P3
